# cel-miR-2211

Organism: Caenorhabditis elegans
Source: TargetScan Worm 6.2
Method: predicted from conserved seed matches in 3' UTRs; 8mer sites are usually the strongest, then 7mer-m8 and 7mer-A1

Predicted targets with a conserved site (27):
- rsbp-1 (Abi_C domain-containing protein)
- gcy-31 (Soluble guanylate cyclase gcy-31;guanylate cyclase)
- vha-19 (V-type proton ATPase subunit S1)
- unc-13 (Phorbol ester/diacylglycerol-binding protein unc-13;Protein kinase C)
- F35B12.10 (CTCK domain-containing protein)
- xxxp-1 (CDT1-like protein a, chloroplastic)
- lgg-2 (Protein lgg;Protein lgg-2)
- prx-2 (RING-type E3 ubiquitin transferase (cysteine targeting))
- glr-4 (GLutamate Receptor family (AMPA))
- tag-278 (Putative protein tag-278)
- pqn-59 (Prion-like (glutamine/asparagine-rich) domain bearing protein pqn-59)
- chd-7 (Chromodomain and Helicase Domain protein)
- ZC84.1 (uncharacterized protein)
- nssp-38 (DUF7773 domain-containing protein)
- ptr-5 (SSD domain-containing protein)
- Y51H4A.25 (EGF-like domain-containing protein)
- sma-4 (Dwarfin sma-4;MH2 domain-containing protein)
- eat-16 (RGS domain-containing protein;Regulator of G-protein signaling 7)
- peb-1 (FLYWCH-type zinc finger-containing protein peb-1)
- rpa-2 (Replication protein A C-terminal domain-containing protein)
- ast-1 (Transcription factor ast-1)
- T24B8.3 (Prothymosin alpha)
- sqr-1 (G-protein coupled receptors family 1 profile domain-containing protein;Putative G-protein coupled receptor F59B2.13)
- K09G1.1 (MARVEL domain-containing protein)
- mdt-19 (Mediator of RNA polymerase II transcription subunit 19)
- C09H10.5 (Pentatricopeptide repeat-containing protein;uncharacterized protein)
- lgc-4 (Ligand-gated ion channel 4)
